Organism: Salmonella enterica Typhimurium LT2
Source: iModulonDB, dataset core
Method: independent component analysis of an RNA expression compendium
Expression variance explained: 0.71%

Member genes:
- narI (STM1761): nitrate reductase 1, cytochrome b(NR), gamma subunit [Energy production and conversion]
- narJ (STM1762): nitrate reductase 1, delta subunit [Energy production and conversion]
- ccmA (STM2254): ABC superfamily (membrane) heme exporter protein [Inorganic ion transport and metabolism]
- napC (STM2255): periplasmic nitrate reductase [Energy production and conversion]
- napB (STM2256): periplasmic small subunit nitrate reductase of cytochrome C550 [Energy production and conversion]
- napH (STM2257): ferredoxin-type protein [Energy production and conversion]
- napG (STM2258): ferredoxin-type protein [Energy production and conversion]
- napA (STM2259): periplasmic large subunit nitrate reductase [Energy production and conversion]
- napD (STM2260): periplasmic nitrate reductase [Inorganic ion transport and metabolism]
- napF (STM2261): ferredoxin-type protein [Energy production and conversion]
- nirB (STM3474): nitrite reductase large subunit [Energy production and conversion]
- nirD (STM3475): nitrite reductase small subunit [Inorganic ion transport and metabolism]
- nirC (STM3476): FNT family nitrite transport protein [Inorganic ion transport and metabolism]
- ccmG (STM3813): heme lyase disulfide oxidoreductase [Energy production and conversion]
- ccmF (STM3814): cytochrome c-type biogenesis protein [Post-translational modification, protein turnover,and chaperones]
- ccmE (STM3815): periplasmic heme-dependent peroxidase [Post-translational modification, protein turnover,and chaperones]
- ccmC (STM3817): ABC superfamily (membrane) heme exporter protein [Post-translational modification, protein turnover,and chaperones]
- ccmB (STM3818): heme exporter protein [Post-translational modification, protein turnover,and chaperones]
- nrfA (STM4277): nitrite reductase periplasmic cytochrome c(552) [Energy production and conversion]
- nrfB (STM4278): formate-dependent nitrite reductase [Inorganic ion transport and metabolism]
- nrfC (STM4279): putative formate-dependent nitrite reductase [Energy production and conversion]
- nrfD (STM4280): putative formate dependent nitrate reductase [Inorganic ion transport and metabolism]
- nrfE (STM4281): formate-dependent nitrite reductase [Post-translational modification, protein turnover,and chaperones]
- nrfG (STM4282): component of formate-dependent nitrite reductase complex [Post-translational modification, protein turnover,and chaperones]

iModulon: narP iModulon
Regulator: narP
Category: Uncharacterized
Overlap with the known regulon: precision 53%, recall 83%
